Organism: Homo sapiens
Source: Enrichr library BioPlex 2017
Set type: proteins that physically interact with the named protein or belong to its complex
Resource: http://bioplex.hms.harvard.edu/

Genes (17):
ACAD11, C6orf141, CARM1, CAV3, CDC16, DDB2, GAST, IL17RA, KBTBD7, KPTN, NCAPH2, P4HA2, PICALM, PPP2R3A, STAMBP, STAMBPL1, XAGE3

Gene set: GTSE1
